KCNG2 IDG ionchannel ARCHS4 coexpression
Homo sapiens, Enrichr library ARCHS4 IDG Coexp

Set type: genes whose expression correlates most with the named gene across public RNA-seq samples
Resource: http://amp.pharm.mssm.edu/archs4

Genes (299):
HERPUD1, SLC9A5, SHD, ARMC10, CDH23, IGHJ1, H2AC19, AZIN2, GS1-257G1.1, ZNF45, RP13-93L13.1, STING1, ABC13-47656900H15.1, RP4-583P15.14, RUNX2, KCNK17, SLC20A2, PHB1P20, PHB1, ZFTRAF1, PRSS57, U91328.2, LIME1, LAP3P2, GCDH,
TAFAZZIN, PHB1P3, ZSCAN32, ZNF775, IRF2BP2, APH1A, RASA4DP, LSP1, MEMO1P1, IGKJ1, LPIN2, FLT3, MPG, RP11-723O4.6, INKA1, RP11-482L11.1, BCL2L11, PABPC1P7, MZB1, SHARPIN, RP11-93K22.1, ENPP7P1, RP11-177B4.1, TMEM39B, GUCY2F,
CASD1, DOHH, SOCS1, AC104057.1, ARMC5, PPRC1, GPX1, RP11-681L4.2, HDGFP1, PRTN3, DAP, FBXW4, LAIR1, NAPSB, PAG1, FAM177B, PABPN1L, IRF7, TCAF2P1, ALKBH7, RP11-134E15.2, RNASEH2B, ZBTB48, SYF2P2, ARMH1,
HSBP1L1, RP11-12A2.1, CD300LD, THAP12, RP1-34B20.4, C19orf67, HNRNPA3P10, MAFG, AL109927.1, DUSP8P5, CDK17, C9orf50, SERPINB8, GTF3A, RP11-34E5.4, HLA-W, RCC2P6, FLOT2, NANOGP1, AKIRIN2, RDH14, H2BC8, AGPAT2, CCDC50, DNM1P47,
DCANP1, IFRD2, SETSIP, RILPL2, OSTCP1, THAP11, MORN1, H4C8, VPS51, UCHL5, GUCY2D, DYNC1I2P1, C1QTNF4, GPR137, IGLL1, RP11-434I12.5, ZNHIT2, CDK13, CTB-167G5.3, AP000347.4, IRF8, SLC25A28, CHRNG, AC004076.9, TRIM38,
ZFP36L2, KRT8P3, KRT8P33, DOCK2, CYBA, RP11-792A8.3, NLRP13, GPATCH11, RGS14, ZSWIM3, HSPE1P18, STAG3L3, XKR8, ERMARD, TBP, CD37, CCDC154, DHX9, SNRPGP18, CDKN2AIP, UNC93B6, YES1P1, CTDP1, GGA2, RP11-43P5.1,
RP1-102G20.4, CD74, UBA52P6, PROC, CRTC2, KRT89P, MIS18BP1, LRRC63, RASD1, RP11-159F24.2, TBC1D4, RP11-32B5.1, AC108039.3, HNRNPH2, DAP3P1, OSBPL8, ANKRD11, CNOT10, IL3RA, MICD, SLFN11, KMT5B, EIF3L, OPN3, RP11-229P13.27,
ZNF736, OR2B6, COG5, SAFB2, PARVG, DCAF15, BRI3BP, SEL1L3, FAM185BP, CCDC106, DYNLT2, SPMAP2, LYL1, AC006978.6, NAA60, SGF29, RPL7AP26, LCNL1, TRAF4, CYBC1, P2RY14, ACCSL, MESP2, CTD-2545M3.6, ALKBH5,
SPNS3, C8orf82, COMT, BLNK, ITM2C, TWF1P1, NLRP4, XXBAC-BPG181M17.5, CTD-2192J16.22, TBC1D9, OR7A5, CTB-159G17.4, RP11-432N13.2, RP11-348H3.2, RP11-119D9.4, SIDT1, RP11-729L2.2, KCNE5, MBLAC1, ZNRF2, PYCARD, RP11-529K1.3, TAPBPL, PDCD6IP, SPNS1,
MAP10, RP5-966M1.7, SCFD2, DDX19B, TUBB8B, RHEX, HNRNPA1P72, RPL23AP6, INO80B, MEIG1, MLXIP, TRIM8, MREG, UBE2E3, AQP4, MUSK, RAB6C-AS1, CNPY3, KDM8, SOCS5P4, ABHD15, OR51K1P, RP11-479O9.3, AC093106.4, AGPAT5,
IDH2, TRADD, SPART, EYA2, TMEM109, SH2D3C, COL24A1, BCL2L12, ZNF839P1, SRPK1, CERS6, RABEP2, SCT, RP11-656G20.1, LUZP6, CCDC61, RARRES2P2, GAPT, TMEM255A, EMBP1, CCDC18, PLD4, MAPKAPK2, RP11-175B9.2, UNC93B1,
RP11-673E1.3, PPM1J, KCTD5, CACNA2D3, MKRN6P, ARSA, RP11-125H8.1, TRAM1, MYO1H, TSPOAP1, GS1-114I9.3, ORAI2, NHP2P1, RNF130, USP29, CDCA4P4, SAMM50, LRRC26, RPS3AP43, DCK, MPO, USP8P1, CIAO1, AMIGO3
